# regulation of cilium movement

Organism: Xenopus laevis
Source: Gene Ontology annotations
Aspect: biological process
Evidence codes: IEA electronic annotation; ISS sequence or structural similarity

Any process that modulates the rate, frequency, or extent of cilium movement, the directed, self-propelled movement of a cilium.

Genes annotated directly (2):
- cfap298.L (cilia and flagella associated protein 298 L homeolog): acts upstream of or within, IEA
- clxn.S (calaxin S homeolog): acts upstream of or within, ISS

Further genes annotated to more specific terms (8):
- cfap43.L (cilia and flagella associated protein 43 L homeolog)
- cfap206.L (cilia and flagella associated protein 206 L homeolog)
- camsap3.L (calmodulin regulated spectrin associated protein family member 3 L homeolog)
- anks1a.L (ankyrin repeat and sterile alpha motif domain containing 1A L homeolog)
- gas2l2.S (growth arrest specific 2 like 2 S homeolog)
- gas2l2.L (growth arrest specific 2 like 2 L homeolog)
- cfap20.S (cilia and flagella associated protein 20 S homeolog)
- cyb5d1.L (cytochrome b5 domain containing 1 L homeolog)

Identifier: GO:0003352
Synonyms: regulation of microtubule-based flagellum movement
Parent terms: is a regulation of microtubule-based movement
Regulates: regulates cilium movement
Child terms with annotated genes: regulation of cilium beat frequency (7); regulation of cilium movement involved in cell motility (6); maintenance of ciliary planar beating movement pattern (1)
